# termination of mitochondrial transcription (GO:0006393)

Organism: Mus musculus
Source: miEAA, GO Annotations indirect mature

microRNAs (1):
- mmu-miR-126a-5p
